Kinase: FGFR1 (fibroblast growth factor receptor 1)
Organism: Homo sapiens
Source: KEA3, prePPI library
Content: binding partners predicted by PrePPI

Interacting proteins (1230):
ABI1, ABI2, ABL1, ABL2, ABTB2, ACTN1, ACVR1, ACVR1B, ACVR1C, ACVR2A, ACVR2B, ACVRL1, ADAMTS2, ADGRV1, ADIPOQ, ADM, ADNP, ADRB2, AFAP1L2, AGER, AGRN, AGT, AIDA, AKT1, AKT2,
AKT3, ALK, ALMS1, ALPK2, ALPK3, ALX1, ALX3, AMELX, AMH, AMHR2, AMIGO1, AMOT, ANKK1, ANOS1, AP2A1, APBA3, APBB2, APC, APOE, APP, APPL1, AR, ARAF, ARHGAP26, ARHGAP5,
ARHGEF1, ARHGEF18, ARNT, ARRB1, ARRB2, ARX, ASCL1, ASPH, ASPN, ATG5, ATM, ATOH1, ATP8B1, AXIN1, AXL, B2M, BAG3, BAG4, BAMBI, BARHL1, BARHL2, BARX2, BAZ1B, BCAR1, BCL2,
BCL2L1, BCL2L11, BCL9L, BDNF, BGN, BIRC2, BIRC5, BIRC7, BLK, BLOC1S5, BMI1, BMP1, BMP10, BMP2, BMP2K, BMP4, BMP6, BMP7, BMP8B, BMPER, BMPR1A, BMPR1B, BMPR2, BMX, BNIP2,
BOC, BPNT2, BRAF, BRCA1, BRSK2, BSG, BTF3, BTG1, BTK, BTRC, C2CD3, CACNA1A, CACNB2, CALCRL, CALR, CAMK1, CAMK1D, CAMK1G, CAMK2A, CAMK2D, CAMK2G, CAMKK1, CAMKK2, CAMKV, CAPN1,
CASK, CASP10, CASP3, CASP7, CASP8, CAV1, CBX4, CC2D1A, CCDC152, CCL11, CCL2, CCL24, CCL26, CCN2, CCNA2, CCNB1, CCNB2, CCND1, CCND2, CCND3, CCNE1, CCNE2, CCNG1, CD27, CD276,
CD28, CD2AP, CD4, CD44, CD47, CD7, CD74, CD79A, CD80, CD83, CD8A, CD8B, CDC20, CDC42BPA, CDC42BPB, CDC7, CDH1, CDH11, CDH13, CDH2, CDH4, CDH5, CDK1, CDK11A, CDK11B,
CDK13, CDK18, CDK2, CDK4, CDK5, CDK5R1, CDK6, CDK8, CDK9, CDKL1, CDKL3, CDON, CEACAM1, CEACAM19, CEACAM21, CEBPA, CELSR1, CEP57, CER1, CFL1, CFLAR, CFTR, CHD7, CHEK1, CHRNA10,
CHST11, CHUK, CILP, CISH, CITED1, CLCN2, CLIC5, CLK4, CLMP, CLNK, CNMD, CNTFR, CNTN2, CNTN4, CNTN6, COL11A2, COL12A1, COL1A1, COL2A1, COL5A1, COL5A2, COL6A3, COL9A1, CREB3L2, CREBBP,
CRELD1, CRH, CRIPTO3, CRK, CRKL, CRLF1, CRTAM, CRYAA, CRYAB, CSF1R, CSK, CSNK1A1, CSNK1D, CSNK1E, CSNK1G1, CSNK1G2, CSNK2A1, CSNK2A3, CST3, CTLA4, CTNNB1, CTNNBIP1, CTNND1, CTPS2, CTTN,
CUL3, CX3CL1, CXADR, CXCL12, CXCL8, DAB2, DAG1, DAPK1, DAPK2, DAPK3, DAPP1, DBN1, DCC, DCLK1, DCLK2, DCN, DDR1, DDR2, DDX3X, DENND2B, DEPTOR, DICER1, DIPK1B, DIPK2B, DKK1,
DLC1, DLG3, DLGAP4, DLK1, DLL3, DLX1, DLX5, DLX6, DOCK1, DSCAM, DSCAML1, DTX3, DUSP10, DUSP4, DVL2, DYRK1A, DYRK1B, E4F1, EDA2R, EDNRA, EDNRB, EFNB1, EGFR, EIF2AK3, EN1,
EN2, ENG, EOMES, EP300, EPB41L5, EPB42, EPHA1, EPHA10, EPHA2, EPHA3, EPHA4, EPHA5, EPHA6, EPHA7, EPHA8, EPHB1, EPHB2, EPHB3, EPHB4, EPHB6, EPOR, ERBB2, ERBB3, ERBB4, ERBIN,
ERN2, ESR1, ESR2, EVC, EVI2A, EVX1, EXT2, EXTL3, EYA1, EYA2, EZR, F10, F3, FARP2, FASLG, FBXW12, FBXW4, FCMR, FDPS, FEM1B, FER, FERMT2, FES, FGD2, FGF1,
FGF10, FGF11, FGF12, FGF13, FGF14, FGF16, FGF17, FGF18, FGF19, FGF2, FGF20, FGF21, FGF22, FGF23, FGF3, FGF4, FGF5, FGF6, FGF7, FGF8, FGF9, FGFBP3, FGFR1, FGFR2, FGFR3,
FGFR4, FGFRL1, FGR, FKBP1A, FLNA, FLNB, FLNC, FLRT3, FLT1, FLT3, FLT4, FLVCR1, FN1, FOXA1, FOXA2, FOXC1, FOXC2, FOXF1, FOXG1, FOXI1, FOXO1, FOXO3, FRG1, FRK, FRMPD4,
FRS2, FRS3, FSCN1, FSCN2, FUT8, FXN, FYN, FZD3, FZD6, GAB2, GABPA, GAK, GAS1, GATA2, GATA4, GATA5, GATA6, GBX2, GDF5, GDNF, GFI1, GHR, GINM1, GJA1, GJA5,
GJC1, GLI1, GLI2, GLI3, GNA12, GNA13, GNAQ, GNAS, GOLGA7B, GPC3, GRAP, GRAP2, GRB10, GRB14, GRB2, GRB7, GRK1, GRK2, GRK3, GRK4, GRK5, GRK6, GSK3A, GSK3B, GSN,
GSX2, HACD3, HAND1, HBEGF, HCK, HCLS1, HDAC1, HDAC3, HDAC4, HDAC5, HDAC9, HEPACAM, HEPACAM2, HES1, HES3, HESX1, HEXIM1, HEY2, HGF, HHEX, HHIP, HID1, HIF1A, HIPK1, HIPK2,
HIPK3, HLX, HMGB1, HMGB2, HMX2, HMX3, HNF1A, HNF1B, HNRNPA2B1, HOMER1, HOXA1, HOXA11, HOXA13, HOXA2, HOXA3, HOXA5, HOXB13, HOXC10, HOXC11, HOXC8, HOXD10, HOXD11, HOXD13, HRAS, HSP90AA1,
HSP90AB1, HSPA5, HSPG2, HTR1A, HTT, ICOSLG, IFT52, IGF1R, IGFBP3, IGFBP5, IGFBP6, IGFBP7, IGFBPL1, IGHG1, IGKV3-11, IGKV3-20, IGSF10, IGSF11, IGSF8, IHH, IKBKB, IKBKE, IL12B, IL17F, IL17RD,
IL1A, IL1B, IL1RAPL1, IL20RB, IL33R, IL6R, IL6ST, ILK, INPP5D, INPPL1, INSR, INSRR, IRAK1, IRAK3, IRS1, IRS2, IRS4, IRX5, ISLR2, ITGA2, ITGA4, ITGA5, ITGA6, ITGA7, ITGA8,
ITGAV, ITGB1, ITGB2, ITGB3, ITGB4, ITGB5, ITK, ITPR1, ITSN1, JAG1, JAK1, JAK2, JAK3, JUN, JUP, KALRN, KAT2A, KAZALD1, KCNJ8, KCNK3, KCNK9, KCNQ4, KDM6B, KDM7A, KDR,
KIT, KL, KLB, KLF4, KPNB1, KRAS, KSR1, L1CAM, LAMA1, LAMA2, LAMA3, LAMA4, LAMA5, LAMB1, LAMB2, LAMC1, LAMC3, LAMTOR5, LATS1, LATS2, LBX1, LCK, LCP2, LDLRAD4, LEF1,
LEPR, LGALS8, LGI4, LHFPL5, LHX1, LHX3, LIFR, LILRB1, LIMK1, LINGO1, LMNA, LMTK1, LMTK2, LMTK3, LMX1B, LOX, LPAR1, LRIG1, LRP2, LRRK1, LRRK2, LTBP4, LTBR, LTK, LUC7L,
LY6E, LYN, MADD, MAFB, MALT1, MAN1A2, MAP1B, MAP2K1, MAP2K2, MAP2K4, MAP2K5, MAP2K6, MAP2K7, MAP3K1, MAP3K10, MAP3K11, MAP3K12, MAP3K13, MAP3K14, MAP3K2, MAP3K20, MAP3K21, MAP3K3, MAP3K4, MAP3K5,
MAP3K6, MAP3K7, MAP3K9, MAP4K1, MAP4K2, MAP4K3, MAP4K4, MAP4K5, MAPK1, MAPK10, MAPK12, MAPK14, MAPK3, MAPK6, MAPK7, MAPK8, MAPK8IP1, MAPK8IP2, MAPK8IP3, MAPK9, MAPKAPK2, MAPKAPK5, MAPT, MARK1, MARK2,
MARK3, MARK4, MAST2, MATK, MBD3, MBNL1, MBNL3, MCL1, MED1, MEF2D, MEN1, MEOX2, MERTK, MESP1, MET, MFAP3L, MFGE8, MID1, MINK1, MIXL1, MMP14, MMP2, MNX1, MOG, MOS,
MOSPD3, MPZL1, MREG, MRTFB, MST1R, MSX1, MTCH1, MTPN, MUSK, MXRA8, MYBPC3, MYC, MYH11, MYH9, MYLK, MYLK2, MYO15A, MYO1E, MYO7A, MYOD1, MYPN, NCAM1, NCK1, NCK2, NCOR1,
NCOR2, NDST1, NEB, NEBL, NECTIN1, NECTIN3, NEDD4, NEDD9, NEK1, NEK2, NEK3, NEK6, NEK8, NEO1, NF2, NFASC, NFE2L2, NFKB1, NFKBID, NGF, NGFR, NHERF2, NIM1K, NIPBL, NKX2-1,
NKX2-5, NKX2-8, NKX3-1, NKX3-2, NKX6-1, NMRK2, NODAL, NOG, NOSTRIN, NOTCH1, NOTCH2, NOTCH3, NOTCH4, NPHP1, NPHS1, NPM1, NPPC, NPR1, NPR2, NPTN, NR2F2, NR4A3, NRAS, NRBP1, NRCAM,
NRG1, NRG2, NRP1, NRP2, NRTN, NTF4, NTM, NTN1, NTN4, NTRK1, NTRK2, NTRK3, NUAK1, NUAK2, NUMB, NUMBL, NUP133, OBSL1, OLIG2, OSMR, OSR1, OSR2, OSTF1, OTOR, OTX1,
OTX2, PAK1, PAK2, PAK3, PAK5, PARD3, PARD6B, PAX7, PBRM1, PBX1, PCDH12, PCDH18, PCDH9, PCGF2, PCSK5, PDCD1LG2, PDE3A, PDE4D, PDGFA, PDGFB, PDGFRA, PDGFRB, PDPK1, PDX1, PEBP1,
PEX5, PGF, PGR, PHB2, PHKG2, PHLDA3, PICK1, PIK3R1, PIK3R2, PIK3R3, PILRB, PIM1, PIM2, PIM3, PINK1, PITX3, PKD1, PKDCC, PKM, PKN1, PKN2, PLAG1, PLCG1, PLCG2, PLK1,
PLK2, PLK3, PLK4, PLPP3, PLS3, PLXNA1, PLXNA3, PLXND1, PML, PODNL1, POLR1B, POMK, POU2F1, POU3F1, POU3F2, POU3F3, POU3F4, POU5F1, POU6F1, PPARG, PPP1R13B, PPP1R2, PPP2CA, PPP2R1B, PRELP,
PRKAA1, PRKAA2, PRKACA, PRKACB, PRKAR1A, PRKAR2A, PRKCA, PRKCB, PRKCD, PRKCE, PRKCG, PRKCI, PRKCQ, PRKCZ, PRKD1, PRKD3, PRKDC, PRKG1, PRKRA, PRNP, PROX1, PRP4K, PRR11, PRRX1, PRRX2,
PSEN1, PSEN2, PSKH1, PSPN, PTCH1, PTEN, PTF1A, PTGES3, PTK2, PTK2B, PTK6, PTK7, PTPN1, PTPN11, PTPN2, PTPRB, PTPRF, PTPRG, PTPRJ, PTPRS, PTPRZ1, PXN, PYGO2, RAF1, RAG2,
RARG, RASA1, RAX, RBM15, RBM19, RBP4, RBPJ, RBPMS, RCAN1, RECK, RELA, RET, RHOA, RIN2, RIOK3, RIPK1, RIPK2, RNF6, ROBO1, ROBO4, ROCK1, ROCK2, ROR1, ROR2, ROS1,
RPGRIP1L, RPS6KA1, RPS6KA3, RPS6KA4, RPS6KA5, RPS6KA6, RPS6KB1, RTKN, RTN3, RTN4, RTN4R, RTN4RL2, RXFP2, RXRA, RYK, S100A4, SALL1, SCRIB, SEMA3A, SEMA3C, SEMA3F, SEMA4C, SEMA4F, SEMA5A, SFN,
SFRP1, SFRP2, SGK3, SH2B1, SH2B2, SH2B3, SH2D2A, SH2D3A, SH2D3C, SH3BP2, SH3BP4, SH3KBP1, SH3PXD2A, SH3PXD2B, SH3RF1, SHB, SHC1, SHC3, SHH, SHOC2, SHROOM3, SIK2, SIK3, SIN3A, SIRT2,
SIX1, SIX3, SIX4, SKI, SLA, SLIT1, SLIT2, SLIT3, SLITRK1, SLITRK2, SMAD1, SMAD2, SMAD3, SMAD4, SMAD6, SMAD7, SMAD9, SMO, SNAI2, SNCA, SNTA1, SNTB1, SNTB2, SOBP, SOCS1,
SOCS2, SOCS3, SOCS4, SOCS5, SOCS6, SOCS7, SON, SORBS1, SORBS3, SOS1, SOS2, SOX10, SOX15, SOX17, SOX2, SOX4, SOX6, SOX7, SOX8, SOX9, SP1, SPEG, SPN, SPP1, SPRED1,
SPRED2, SPRY1, SPRY2, SPTA1, SPTAN1, SPTBN1, SQSTM1, SRC, SRF, SRMS, SRPK2, STAT1, STAT3, STAT5A, STAT5B, STK11, STK16, STK24, STK25, STK26, STK3, STK36, STK38, STK4, STMN3,
STRADB, STYK1, SUMO2, SUMO4, SVIL, SYK, SYTL2, TAB1, TAB2, TAL2, TAOK1, TAOK2, TAOK3, TBK1, TBX18, TBX3, TBX5, TBX6, TBXT, TCAP, TCF15, TCF21, TCF3, TCF4, TCF7L1,
TCF7L2, TEAD1, TEAD4, TEC, TEK, TENM4, TERF2, TESK2, TEX14, TFCP2L1, TFG, TGFB1, TGFB1I1, TGFB2, TGFB3, TGFBR1, TGFBR2, TGFBR3, TGM2, THBS1, THRA, THY1, TIE1, TIMP2, TJP1,
TLK1, TLK2, TLR3, TLR4, TLX1, TLX2, TLX3, TMIE, TNC, TNF, TNFRSF10B, TNFRSF12A, TNFRSF1A, TNFSF11, TNIK, TNK1, TNK2, TNS1, TNS2, TNS3, TP53, TP63, TP73, TPM1, TRAF1,
TRAF2, TRAF4, TRAF5, TRAF6, TRIB1, TRIB2, TRIB3, TRIM13, TRIM15, TRIM28, TRIOBP, TSC1, TSC2, TSHZ1, TSHZ3, TSPAN3, TSSK3, TTK, TTL, TTN, TWIST1, TWSG1, TXK, TXNRD1, TYK2,
TYRO3, UACA, UBE3A, UBQLN4, UBR2, UHMK1, ULK1, ULK2, UNC5A, UNCX, USH1G, VAPA, VAV1, VAV2, VAV3, VCAM1, VCL, VDR, VEGFA, VEGFB, VEGFC, VRK3, VSTM4, VSX1, WNK1,
WNK2, WNK4, WNT1, WNT10B, WNT2B, WNT3, WNT3A, WNT5B, WWC1, XIAP, XIRP1, YBX3, YES1, YWHAB, YWHAE, YWHAG, YWHAH, YWHAQ, YWHAZ, YY1, ZAP70, ZBTB16, ZDHHC17, ZEB1, ZEB2,
ZFHX3, ZIC1, ZIC3, ZMIZ1, ZNF358
